# SW962

Organism: Homo sapiens
Source: Harmonizome dataset Sanger Dependency Map Cancer Cell Line Proteomics
Set type: cell line
Association: gene-cell line associations by differential expression of genes across cell lines
Measurement: protein expression by mass spectrometry

Higher abundance (99):
- ABCC6 (ATP binding cassette subfamily C member 6)
- ACTG1P22 (actin gamma 1 pseudogene 22)
- ALMS1 (ALMS1 centrosome and basal body associated protein)
- AMFR (autocrine motility factor receptor)
- AP2A1 (adaptor related protein complex 2 subunit alpha 1)
- AP2B1 (adaptor related protein complex 2 subunit beta 1)
- AP2M1 (adaptor related protein complex 2 subunit mu 1)
- ARF6 (ARF GTPase 6)
- ARHGEF7 (Rho guanine nucleotide exchange factor 7)
- B4GALNT1 (beta-1,4-N-acetyl-galactosaminyltransferase 1)
- CCDC71L (coiled-coil domain containing 71 like)
- CD99 (CD99 molecule (Xg blood group))
- CDNF (cerebral dopamine neurotrophic factor)
- CHCHD1 (coiled-coil-helix-coiled-coil-helix domain containing 1)
- CHD1L (chromodomain helicase DNA binding protein 1 like)
- COL12A1 (collagen type XII alpha 1 chain)
- COL19A1 (collagen type XIX alpha 1 chain)
- COL1A1 (collagen type I alpha 1 chain)
- COMMD9 (COMM domain containing 9)
- CYB5R3 (cytochrome b5 reductase 3)
- DHX16 (DEAH-box helicase 16)
- DPM3 (dolichyl-phosphate mannosyltransferase subunit 3, regulatory)
- EPHA4 (EPH receptor A4)
- EXOC2 (exocyst complex component 2)
- GCC2 (GRIP and coiled-coil domain containing 2)
- GSE1 (Gse1 coiled-coil protein)
- HBB (hemoglobin subunit beta)
- HLTF (helicase like transcription factor)
- HP1BP3 (heterochromatin protein 1 binding protein 3)
- IFIT5 (interferon induced protein with tetratricopeptide repeats 5)
- ITFG1 (integrin alpha FG-GAP repeat containing 1)
- KCTD20 (potassium channel tetramerization domain containing 20)
- KDM4E (lysine demethylase 4E)
- KIF20B (kinesin family member 20B)
- KRABD3 (KRAB domain containing 3)
- KRT1 (keratin 1)
- KTN1 (kinectin 1)
- LLGL1 (LLGL scribble cell polarity complex component 1)
- LMAN2L (lectin, mannose binding 2 like)
- LOC105373020 (uncharacterized LOC105373020)
- MAN2C1 (mannosidase alpha class 2C member 1)
- MAVS (mitochondrial antiviral signaling protein)
- MED20 (mediator complex subunit 20)
- MED4 (mediator complex subunit 4)
- MGAT2 (alpha-1,6-mannosyl-glycoprotein 2-beta-N-acetylglucosaminyltransferase)
- MMP27 (matrix metallopeptidase 27)
- MPI (mannose phosphate isomerase)
- NAPA (NSF attachment protein alpha)
- NCALD (neurocalcin delta)
- NDUFA10 (NADH:ubiquinone oxidoreductase subunit A10)
- NHLRC2 (NHL repeat containing 2)
- NOA1 (nitric oxide associated 1)
- P4HA2 (prolyl 4-hydroxylase subunit alpha 2)
- PABPC1L (poly(A) binding protein cytoplasmic 1 like)
- PEX1 (peroxisomal biogenesis factor 1)
- PGRMC2 (progesterone receptor membrane component 2)
- PIEZO1 (piezo type mechanosensitive ion channel component 1 (Er blood group))
- PRKAR2B (protein kinase cAMP-dependent type II regulatory subunit beta)
- PRNP (prion protein (Kanno blood group))
- PTPMT1 (protein tyrosine phosphatase mitochondrial 1)
- PTPN1 (protein tyrosine phosphatase non-receptor type 1)
- REL (REL proto-oncogene, NF-kB subunit)
- RFFL (ring finger and FYVE like domain containing E3 ubiquitin protein ligase)
- RNF214 (ring finger protein 214)
- RPF1 (ribosome production factor 1 homolog)
- RPL10A (ribosomal protein L10a)
- RPL18 (ribosomal protein L18)
- RPL27 (ribosomal protein L27)
- RPL30 (ribosomal protein L30)
- RPL34 (ribosomal protein L34)
- RPL35A (ribosomal protein L35a)
- RPL36AL (ribosomal protein L36a like)
- RPL7 (ribosomal protein L7)
- RPL8 (ribosomal protein L8)
- RPS10 (ribosomal protein S10)
- RPS13 (ribosomal protein S13)
- RPS15A (ribosomal protein S15a)
- RPS16 (ribosomal protein S16)
- RPS24 (ribosomal protein S24)
- RPS4X (ribosomal protein S4 X-linked)
- RPS8 (ribosomal protein S8)
- SEC61G (SEC61 translocon subunit gamma)
- SIPA1 (signal-induced proliferation-associated 1)
- SLC34A2 (solute carrier family 34 member 2)
- SMIM8 (small integral membrane protein 8)
- SNAPIN (SNAP associated protein)
- STAU1 (staufen double-stranded RNA binding protein 1)
- STK39 (serine/threonine kinase 39)
- TBC1D15 (TBC1 domain family member 15)
- TCF25 (TCF25 ribosome quality control complex subunit)
- TGM3 (transglutaminase 3)
- TRAFD1 (TRAF-type zinc finger domain containing 1)
- TRIM23 (tripartite motif containing 23)
- VPS45 (vacuolar protein sorting 45 homolog)
- VTI1B (vesicle transport through interaction with t-SNAREs 1B)
- WDR27 (WD repeat domain 27)
- WRAP73 (WD repeat containing, antisense to TP73)
- XPC (XPC complex subunit, DNA damage recognition and repair factor)
- ZNF566 (zinc finger protein 566)

Lower abundance (99):
- SPINT2 (serine peptidase inhibitor, Kunitz type 2)
- CMBL (carboxymethylenebutenolidase homolog)
- IKBKG (inhibitor of nuclear factor kappa B kinase regulatory subunit gamma)
- LSM3 (LSM3 homolog, U6 small nuclear RNA and mRNA degradation associated)
- UBE2V2 (ubiquitin conjugating enzyme E2 V2)
- CHAF1A (chromatin assembly factor 1 subunit A)
- HLA-H (major histocompatibility complex, class I, H (pseudogene))
- YBEY (ybeY metalloendoribonuclease)
- RBP1 (retinol binding protein 1)
- THOC3 (THO complex subunit 3)
- POLR2B (RNA polymerase II subunit B)
- MUC16 (mucin 16, cell surface associated)
- SETD7 (SET domain containing 7, histone lysine methyltransferase)
- FAM32A (family with sequence similarity 32 member A)
- NIF3L1 (NGG1 interacting factor 3 like 1)
- DPY30 (dpy-30 histone methyltransferase complex regulatory subunit)
- ACYP2 (acylphosphatase 2)
- TRAPPC4 (trafficking protein particle complex subunit 4)
- NIBAN2 (niban apoptosis regulator 2)
- MYO6 (myosin VI)
- DCTPP1 (dCTP pyrophosphatase 1)
- SF3A3 (splicing factor 3a subunit 3)
- SUMO2 (small ubiquitin like modifier 2)
- RBM26 (RNA binding motif protein 26)
- ARL6IP4 (ARF like GTPase 6 interacting protein 4)
- DPYSL3 (dihydropyrimidinase like 3)
- CCDC93 (CCC complex scaffolding subunit CCDC93)
- HPGD (15-hydroxyprostaglandin dehydrogenase)
- HCFC1 (host cell factor C1)
- UCHL5 (ubiquitin C-terminal hydrolase L5)
- PTBP2 (polypyrimidine tract binding protein 2)
- TIMM8B (translocase of inner mitochondrial membrane 8 homolog B)
- TIMCC (TIM double twin CX3C motif chaperone)
- RBM33 (RNA binding motif protein 33)
- GID8 (GID complex subunit 8 homolog)
- NUP43 (nucleoporin 43)
- COMMD4 (COMM domain containing 4)
- USP39 (ubiquitin specific peptidase 39)
- ACTL6A (actin like 6A)
- MRGBP (MRG domain binding protein)
- MMAB (metabolism of cobalamin associated B)
- PRPF40A (pre-mRNA processing factor 40A)
- MNAT1 (MNAT1 component of CDK activating kinase)
- F13A1 (coagulation factor XIII A chain)
- STRN (striatin)
- EZH2 (enhancer of zeste 2 polycomb repressive complex 2 subunit)
- CRYZL1 (crystallin zeta like 1)
- CSTF3 (cleavage stimulation factor subunit 3)
- MLLT1 (MLLT1 super elongation complex subunit)
- VTI1A (vesicle transport through interaction with t-SNAREs 1A)
- SUGP1 (SURP and G-patch domain containing 1)
- SCAF1 (SR-related CTD associated factor 1)
- POLR2I (RNA polymerase II subunit I)
- CSTF2 (cleavage stimulation factor subunit 2)
- CC2D1A (coiled-coil and C2 domain containing 1A)
- PPP2R5C (protein phosphatase 2 regulatory subunit B'gamma)
- HIRIP3 (HIRA interacting protein 3)
- PDCD10 (programmed cell death 10)
- AKAP13 (A-kinase anchoring protein 13)
- B4GALT1 (beta-1,4-galactosyltransferase 1)
- ZNF207 (zinc finger protein 207)
- FXN (frataxin)
- EEF1E1 (eukaryotic translation elongation factor 1 epsilon 1)
- RFC3 (replication factor C subunit 3)
- RCOR1 (REST corepressor 1)
- SRRM1 (serine and arginine repetitive matrix 1)
- PHC3 (polyhomeotic homolog 3)
- ESF1 (ESF1 nucleolar pre-rRNA processing protein)
- RAP1B (RAP1B, member of RAS oncogene family)
- SNRPE (small nuclear ribonucleoprotein polypeptide E)
- SCG2 (secretogranin II)
- IGBP1 (immunoglobulin binding protein 1)
- POLR2H (RNA polymerase II, I and III subunit H)
- CBX8 (chromobox 8)
- RNF14 (ring finger protein 14)
- RBM45 (RNA binding motif protein 45)
- LSM2 (LSM2 homolog, U6 small nuclear RNA and mRNA degradation associated)
- UBAC1 (UBA domain containing 1)
- SATB2 (SATB homeobox 2)
- MROH2B (maestro heat like repeat family member 2B)
- RNF20 (ring finger protein 20)
- LSM8 (LSM8 homolog, U6 small nuclear RNA associated)
- LIPH (lipase H)
- ABAT (4-aminobutyrate aminotransferase)
- ISCA1 (iron-sulfur cluster assembly 1)
- SORT1 (sortilin 1)
- IK (IK cytokine)
- ME2 (malic enzyme 2)
- DNASE2 (deoxyribonuclease 2, lysosomal)
- RNF126 (ring finger protein 126)
- RHOA (ras homolog family member A)
- PDCD4 (programmed cell death 4)
- ADO (2-aminoethanethiol dioxygenase)
- MTAP (methylthioadenosine phosphorylase)
- METTL16 (methyltransferase 16, RNA N6-adenosine)
- SF3A1 (splicing factor 3a subunit 1)
- UTP6 (UTP6 small subunit processome component)
- SAAL1 (serum amyloid A like 1)
- LSM6 (LSM6 homolog, U6 small nuclear RNA and mRNA degradation associated)

Link: https://cellmodelpassports.sanger.ac.uk/passports/SIDM01178
